guiding stereospecific synthesis activity
Arabidopsis thaliana, Gene Ontology annotations

The orientation of free radical substrates in such a way that only a particular stereoisomer is synthesized by an enzyme. Best characterized as a function during lignan biosynthesis.

Identifier: GO:0042349
Parent terms: is a enzyme regulator activity
Aspect: molecular function
Evidence codes: IBA biological aspect of ancestor; IDA direct assay; IMP mutant phenotype

Genes annotated directly (5):
- AT1G07730 (Disease resistance-responsive (dirigent-like protein) family protein): enables, IMP PMID:37883539; IBA
- AT3G55230 (Disease resistance-responsive (dirigent-like protein) family protein): enables, IMP PMID:37883539; IBA
- AT4G13580 (Disease resistance-responsive (dirigent-like protein) family protein): enables, IMP PMID:37883539; IBA
- DIR5 (Disease resistance-responsive (dirigent-like protein) family protein): enables, IDA PMID:22854967; IBA
- DIR6 (Disease resistance-responsive (dirigent-like protein) family protein): enables, IDA PMID:19946920; IDA PMID:22854967; IBA

Genes annotated directly: enables, IBA (6):
AT4G11210 AT4G11190 AT2G39430 ESB1 AT4G11180 AT3G24020
